ZNF629 (zinc finger protein 629) (part 1 of 2)
Homo sapiens, GTRD 20.06

Method: at least one ChIP-seq meta-cluster of the factor in the promoter, -1000 to +100 bp from the transcription start site

Bound genes (4585):
ENSG00000259641, LTBP3, DIAPH1, COX7A2, LRP6, ENSG00000156273, LRRC47, LY6K, RNVU1-3, ACTN1, RN7SL684P, AC008608.2, CDA, MRPL39, HOXB3, DRAM1, ZNF827, PAM, PMPCA, TAF9, TIMM10B, GS1-24F4.2, ADAMTS1, CDC50A, POMP,
AL023806.1, AATBC, HTATSF1, OGDHL, TAF11, XKR9, MYADM, RNA5SP78, ENSG00000261423, SNAP25-AS1, HK2, SUPT16H, ISG20L2, TRMT10A, RBM7, POLE, EGR4, CHD2, S100A13, SPINT2, EMC4, ANKFY1, FRMD6, ENSG00000279362, CNIH3,
YTHDC2, ENSG00000278863, PSMG4, ATAD2, KDM6B, BEST3, ZC3HC1, RBBP5, RDUR, SEC22B, PCBP1, PET117, GNG12-AS1, AL353708.1, ETS2, BET1L, ZNF780B, RPA2, LOC124904613, NSRP1, ENSG00000279744, RNY4P37, NXN, MVK, RNF166,
ATP9B, PPP1R37, MIRLET7IHG, RNF43, MSRB1, AP001107.3, USP19, FAM86JP, GNB2, SFXN4, MSX2, HADH, NUAK1, KATNB1, PLAT, ZPR1, RNF123, RALGAPA1, ENSG00000228430, RNASEK-C17orf49, GLUD1P2, TMEM140, LOC127814295, MYCBP2, PRKRA,
CEP95, CBLB, ENSG00000274430, FANCD2, WNT10A, CLASP2, FAM234A, LRRC4, GRN, AL049651.2, MIR6768, LOC284788, MBD6, CRAT, EDARADD, IGF2BP2, ENSG00000188002, SUMO1, MTIF3, LINC02615, LYAR, FBXO31, AL451085.1, BTBD7, DHRS9,
ENSG00000276496, CORO1C, DMAC2L, AL109614.1, PABPC1, ALMS1, TRIP11, LOC107984643, ENSG00000245694, MRPS14, TNNC2, ZNF350, LOC101929270, AKT3, RNF213-AS1, MICAL2, AC239800.2, CLDN3, EMC10, CENPW, AC010997.3, TIAM2, HPS5, ENSG00000270177, CKS2,
LINC02274, WFDC3, ST13, DHRS12, SSU72-AS1, AC123768.2, WFDC2, LINC02614, ORC1, MED22, ENSG00000219222, USP54, OVCA2, UMPS, AC004156.1, TEFM, INTS6-AS1, SLC25A36, DHX35, STAT2, MPZL3, LINC01145, BECN1, NAA60, PTGS2,
ENSG00000269749, RAB11A, LYST, SCLT1, NCBP2AS2, PRRC2A, TTC14, NRAS, AL139246.4, RPS20P17, MRPL24, ENSG00000223473, ENSG00000269859, H1-4, ZNF44, ENSG00000265316, UBL3, ENSG00000273189, WDR55, AC087521.3, PHLDB1, CINP, NCAM1-AS2, PSMA6, GAK,
SMDT1, ENSG00000259577, TP53BP1, TRMT61A, PRPF40B, C8orf33, KRT17, NUDT13, RAD17, ENSG00000228242, ENSG00000265342, ZNF76, MRPS30, ZNF222, CIDECP1, HNRNPA1, RFC3, ENSG00000275613, KIAA0408, EFL1, LEKR1, SDHAF3, UBALD1, PLPP6, RBFOX3,
ZSCAN26, DHX40, SLC39A11, PTPA, EFHB, ANKRD36, PCLAF, DAXX, LGMN, DRC9, LOC100288637, C17orf58, ATP2C1, AC137630.3, TRAPPC2B, CTNNB1, CYP4V2, CDC14B, RPLP2, PSMB4, RNF11, SPOCD1, MSANTD2-AS1, WDR19, CLUL1,
ITPR1, MRRF, TNRC6B, DNAI3, RAB11FIP1, VPS4B, THAP10, RBMS2, CASC9, LINC01767, BLOC1S1, RNVU1-4, MAP1LC3B, BCL2L2, SEC62, AL157392.3, PDE4A, NEK8, GABPB2, FBXO34-AS1, PTPRN, RRM2B, DNM3, CARHSP1, ENSG00000256632,
ACYP2, CAPZA1, ENSG00000267334, KDM2A, MTHFD1L, ENSG00000269533, ARHGEF1, HAS2-AS1, LDHA, COL4A5, UPP2, CCNL1, TTC13, ENSG00000273432, ZSCAN12, PPFIA3, FAT1, PIGC, PCBP2, DHDDS, CHEK2, SLC10A3, PPP3CA-DT, COQ7, POLA1,
SYNGR1, TRIP6, CARNMT1, MRPL51, ZNF879, CPEB2-DT, SSU72, ENSG00000267022, ZNF35, CLPP, ENSG00000262703, ZSCAN25, UBE2A, WSB1, ENSG00000272994, PACSIN2, COQ3, Z95114.4, C1orf53, SPRED2, ACTR5, PURB, LRIF1, NAT14, PFKFB3,
DNAAF10, ZFP90, AC005759.1, ALDH1A2, GIT2, POM121L2, RAB21, CSNK1G1, MON1B, LOC100419318, ENSG00000272869, MAST2, LRRC23, NUP107, ENSG00000260101, ZDHHC2, ADRA1A, MATCAP2, ENSG00000273015, OCIAD2, LOC101928782, ENSG00000120709, ENSG00000240875, GALNTL5, AL138831.1,
LOC105373496, ENSG00000237980, RPL34, KDM6A, ZNF526, ENSG00000273049, CLIP1, SYNGR3, TC2N, HAPSTR1, TMED10, ILK, ENSG00000213204, TOPBP1, EIF4H, RAPGEF3, EIF2AK4, MRPL54, C9orf163, RIC8A, SKOR2, COPA, AGTPBP1, FOSB, FSTL4,
INHBE, ZNF384, SREBF2, TTI1, ENSG00000236164, AL592431.1, ZNF577, ENSG00000225511, KMT2B, ICMT, AL157813.1, PSIP1, BIRC3, CTSV, RIMKLB, SRSF4, STPG1, VTA1, AC245014.1, MITD1, ENSG00000230530, RND1, ENSG00000226580, PITRM1, LINC00466,
ZNF394, DPY19L3, TPM4, ADGRE5, SYF2, ZNF23, VMP1, NR2F6, IPO11, ENSG00000233547, ISLR2, CDC16, ATP6V1H, TIAM1, RPL22L1, LIPH, NME7, HOXB5, DRD2, YIPF2, DVL2, LINC00240, CDCA5, ABLIM1, DPY19L3-DT,
RTL10, NDUFV2, XAB2, PMEPA1, RPS7, WASHC2C, CAPN9-AS1, MCOLN1, ZC3H10, SLC38A4-AS1, JARID2, RNY3, SKIC2, AL137078.2, AMN1-AS1, MIR766, PDE6D, WWTR1, HIBADH, LMBR1L, NID1, PBRM1, AC106791.2, DTX4, ENSG00000124224,
AL133551.1, ENSG00000254678, BRCA1, C22orf31, OTUB2, TMEM100, PARD6A, AP000347.2, AC037486.1, Metazoa_SRP, GHET1, ADAMTS17, MED30, ENSG00000277602, PLSCR1, ENSG00000255508, NKAPD1, ENSG00000251301, STX3, AAR2, NOC2L, ODAD2, PDHA1, EHD4, SMNDC1,
GDF9, ZNF426-DT, PBK, DNTTIP1, COL6A4P1, FAM20B, MARCHF6-DT, BEX2, LOC100996437, TVP23B, REL, GALNT10, Z82244.2, PRECSIT, RNVU1-21, LRRC59, CA5BP1, LINC01547, MTARC1, PANX1, GUK1, INTS6, SACM1L, ZSCAN16, HLA-DQB1,
U2SURP-AS1, MED27, PTRH1, ENSG00000267581, NCBP2, FKBP7, SMPD2, XPNPEP3, CCDC169-SOHLH2, TBC1D23, RPS28, MGAT1, MRPL2, NTMT1, SNHG8, F2RL2, ENSG00000242337, PTPN11, CFAP61, AC134043.2, SLC25A32, NUP42, SYAP1, MIR194-1, AC020922.4,
FYN, VEZF1, DGAT2, LINC00853, RBM18, SNX10-AS1, ANAPC10, HNRNPA0, AC073869.5, WIPI1, JMY, SEC14L2, CCZ1P1, ENSG00000264845, CEP78, SAR1A, POLR2F-AS1, IKBKG, NUDCD3, EIF2B3, SPTLC1, SMIM13, BEX4, PHLPP1, SLC35B2,
ADAMTSL5, PNN, ENSA, AC125494.1, GNAL, FAAP20, METAP2, ALKBH3-AS1, SGPP2, VAX2, YBEY, TM7SF3, ZNF581, CCDC124, NEDD1, GAPDHS, KPNA1, KBTBD6, CNOT6, LDLR, BACH2, PSME3, NFIC, MIR5087, BDP1,
ZFP36L1, SYN1, CCDC15, EFCAB6-DT, ELAVL2, RPL13A, MIR4999, RNF168, TMEM165, MACC1-AS1, BTF3L4, SLC25A33, ENSG00000226200, DNAJC27, AFTPH, ZBTB16, NOSIP, RPSAP65, FRS3, CYP4X1, KCNC3, GMPR2, ENSG00000273654, PICK1, WARS2-AS1,
NBPF11, MAGI1, ENSG00000264176, C5orf15, COQ7-DT, MRPL28, RNU1-6P, AASDHPPT, SAYSD1, ENSG00000254732, PCDH1, SNHG11, TFIP11, SNORD1A, CDC5L, GPAM, ALKBH2, WNT8A, MTERF4, HES4, GNAI3, TRIM2, DHRS13, RPL32, AC026803.2,
PPP2R5C, ENSG00000234193, NAPRT, MTHFD2L, METTL13, VGF, FOXO1, LINC00680, PDXK, ENSG00000231529, TBP, TDRKH, RFX5, ENSG00000239969, OSER1, MAPK6-DT, PGBD4, ZNF628, GTF2IP12, GID8, SHPK, KDM2B, ENSG00000267002, RBM48, OBI1,
MESD, AURKAIP1, PMS2P4, WASHC5, ZCCHC9, ENSG00000231304, ZFHX4, JARID2-AS1, DOCK4, ENSG00000227702, AC005837.4, DDN, MPLKIP, HACL2, TRIAP1, CEP97, GLG1, SHANK2, DENND2C, QKI, NUP98, EIF4EBP2, SLBP, IFT43, TTF1,
LRRC52, EMSY, RPP14, OSBP, LINC02955, CTNNA1-AS1, PFKFB2, IKBKB, TOP1, SKP2, DUSP3, SC5D, RHEB, CCNC, ERI2, PLAG1, DPCD, BCKDK, FGD5-AS1, ZNF226, MIR4521, ZBED8L, MIRLET7I, ENSG00000247324, CGN,
ECT2, ARL5B, LOC105370024, SET, PPP2CB, NRBP1, MIR212, ZNF549, ARFGEF2, HIST1H3B, LINC00471, EIF2AK3, ELAVL1, MAPRE1, SNAPC5, SERINC3, AC013565.3, APC2, NCAPH2, AHCYL1, SSBP1, IFT46, AP1G2, MIR5091, PRKAB1,
DPYSL3, KLHL12, MORC2, RNF44, NUP85, INPP5B, ENSG00000278334, SCAI, HAT1, JOSD2, RADX, AUTS2, ZBTB24, CCDC136, ZNF233, ENSG00000264772, NCALD, LCIIAR, CDC26, MRPL30, MIR6892, ABHD13, DPM1, NCOA5, MBTPS2,
ZNF426, MHENCR, HECA, SRF, AL135905.1, AL139288.1, ENSG00000220204, AP001267.2, BMP1, CORO2A, ADO, CCDC121, ANXA2, ENSG00000235911, MOB4, NOP2, ENSG00000237646, TNFRSF21, CPNE6, SMG7-AS1, DONSON, ELP5, SLC71A3P, IL4R, SCG5,
TNRC6A, BORCS8, CCDC169, DCAF11, ENSG00000253695, ENSG00000254427, WDFY2, ENSG00000249352, ZNF224, RPF2, METTL18, PLA2G4E-AS1, ZNF622, LOC105369167, ENSG00000273155, DDX51, DOT1L, MANBAL, MRPS21, THAP3, SLC7A6, MIR4510, YIPF7, KLC4, HGH1,
SEC24D, HMCES, HTT-AS, DUSP10, ENSG00000224897, TRAFD1, LNCATV, LIMS1, Y_RNA, YIPF6, GNG5, THOC5, F3, MACF1, CCAR2, ORC4, CDHR3, ETS1, CLUH, CHPF, ZBED4, ISCU, KDM1B, ENSG00000244036, LRCH1,
ALDH18A1, PRPF38A, SNORD1B, AC134312.6, MNMIP1, IGF1, CATSPERD, BANF1, TGFBR2, WDR82, KANSL2, VLDLR-AS1, ABHD12, AC243829.2, TFIP11-DT, CXorf38, MRPS17, SFT2D3, ENSG00000223734, ZBTB10, CLDN14-AS1, TM9SF4, MSANTD3, POLR1F, ENSG00000235785,
ENSG00000004866, ENSG00000277496, PLEKHA1, GLB1L, ZYX, MAP2K5, SRRT, SCN1B, ENSG00000272556, AGAP2-AS1, TACC2, MED13, STX4, METTL14, RBM28, LONRF1, SALL2, ENSG00000236318, ZNF331, RNF150, AC138932.5, GPBP1, ITGB1BP1, AC020765.2, CCT4,
WDR83, RAB3GAP2, ANKS1A, ENSG00000275198, KCTD7, KLHL25P1, PRPSAP1, ATP1B3, HOXA11-AS, NSMCE1-DT, TMUB1, CLCN6, ERGIC3, ATAD1, ACTBL2, EZH2, FAM184A, ACTR3C, ST6GALNAC2, CUL2, NSUN6, B3GALT2, TUFM, TRIM11, LRRC49,
ELOA-AS1, ZNF335, RAB3D, ZSCAN23, C9orf43, RBSN, TTLL13, CUEDC2, TBL1X, AP001062.2, OMA1, MIR3912, ENSG00000262810, ENSG00000272617, GCC2, DYNC2LI1, RRP12, CRABP2, DPYSL2, CCN1, ZSWIM8, ZNF684, LOC730668, FAM13A, CALM1,
SPEF2, ENSG00000233806, ASAP3, SLC17A5, HEXIM1, APLF, DDX42, VPS39, MTURN, USP36, MAP3K5, ATG101, CCDC9, ENSG00000205971, AL691403.2, MRPS31P5, CSPP1, CCDC174, GALNT12, MTX2, AC078802.1, TAF5L, NDUFV1-DT, ENSG00000280202, CHST11,
CDON, CNTNAP2, DLC1, ZNF891, CTTNBP2NL, ANO8, CFAP52, LINC00667, RNF138, MTRR, ZNF706, DIABLO, GGT1, MAPK4, ZNF140, CHST12, ATP5ME, JAK2, FBXO33, BLCAP, MTG1, PLCE1, ENSG00000255443, NOP10, CEP44,
SAXO2, ZC3H12C, SEC14L1, GNAO1-DT, DDX46, ZFYVE26, CYCS, FILIP1, CIRBP, KLHL18, FRAT1, SNX16, NF1, BCL11B, TATDN2, MTMR14, NOL9, FAM161B, SPART, NUS1, SNORA50C, ATL2, DFFA, UQCRH, REM2,
INTS12, ENSG00000231584, RPP21, AC025262.1, NR4A3, STX16, ARL4A, SPAG8, NME5, MLXIP, KAT8, BCAS2, HTD2, LMNB1-DT, SLX9, MAGT1, ENSG00000217801, ELL2, UBR4, PGK1, UTP18, ABHD16A, PLEKHA5, EGFR, ENSG00000271040,
ICE1, CHCHD5, LINC02454, TGOLN2, AC022364.1, LENG8, PDP1, FER, LMAN2, HCG20, ZNF892, CD55, TLE5, CLPTM1, SLC36A1, SEC23B, RARB, UBR1, BCORL1, TTLL12, CCDC86, ACOX1, GNG4, GMNN, H2BC18,
TRPS1, SERPINB8, ENSG00000267278, AC130343.2, BTRC, ENSG00000270673, MYH10, DCAF10, PUSL1, USP48, ENSG00000281311, ENSG00000250362, DAZAP1, IRF9, ZNF268, SRFBP1, GATC, SRP19, TOP3A, TMEM255A, PLEKHH1, PLXNB1, SUGCT, XTBD1, RRM1,
CDIPT, ENSG00000278982, NAF1, MCM3AP, SMAP2, HPS4, LRWD1, MRM2, IRX3, MKLN1, SYTL2, SCGB1D2, PGAP2, ACAA2, C10orf95-AS1, ARRDC2, DPH7, E2F3, ELN-AS1, CYB561D2, STX6, AC004839.2, RNF7, DCLK1, UBA52,
SIM2, RNF139, BLTP1, ENSG00000223725, YAE1-DT, SLC35A4, SNORD118, NCSTN, ENSG00000258704, KDM7A, ZFYVE1, RGS9, LCP1, TDH, ENSG00000254929, MORN4, RPL23, KRT7, ALG1L1P, TMEM175, TXNDC12, ZNF585B, AL023881.1, LINC02044, FRS2,
SENP6, FAM149B1, BTG1, PRR14L, ULBP2, ENSG00000272693, ARVCF, SP8, RNU6-951P, MED8, PSMB1, ADPRHL1, DEDD2, PEMT, EIF6, ENSG00000279243, SEPTIN7P9, ABT1, HDAC11, TRIM41, TEDC2, ZNF596, MRPL55, ZMYM1, PPP5D1P,
CNTRL, AC016257.1, SIRAL2, RPS26, ERLN, RIMOC1, PDCD2, XXYLT1, MSANTD1, ENSG00000256837, POLR2J4, DNAJC2, ARHGAP9, CCNG2, ENSG00000267340, MCFD2, PDPR, AC104984.2, DDX19A, SMAD5, EPB41L4B, ENSG00000267321, TNFAIP2, ZC3H3, ELL,
PRKRIP1, CEP250, RPS6KB2, ENSG00000105793, WDR48, NBPF1, MIR3188, LINC02026, DCUN1D3, MMACHC, WDR11, ENSG00000265883, FIBP, SNORA24, ACD, IK, POLL, RSU1, AC106739.1, ENSG00000251537, RPL3, EPCIP-AS1, IPPK, CHMP2A, KIAA1217,
CAP1P2, RNU6-1039P, GUF1, FIBCD1, MDM2, ENSG00000275645, PLPBP, LRRC20, BAG3, SLC6A1, CXCL16, RBM22, RELA, G3BP2, EOLA1, YPEL4, MRM3, STX18-AS1, ENSG00000258457, TXNL1, NFKB2, EEFSEC, ENSG00000277782, ANKRD44, ARFGAP1,
STX12, TPD52L1, CD160, STT3A-AS1, C9orf72, TMEM41A, GTF3C5, QTGAL, CCDC163, MIR4733, RUSC1, AKAP3, CCL3, PPP6R3, NLRC5, RPS13, LRP2, FSIP1, TNFSF9, CCDC146, AXL, MAPDA, UBE2I, ARHGAP10, TIGAR,
BBIP1, TAB3, MIR7-3, NCOA7, TBCCD1, THAP4, RNU6-1340P, ENSG00000280671, ATP11B, ANKHD1, TOR1A, SGF29, ENSG00000273961, ELK4, AC017083.1, ENSG00000271269, RNASEK, TEX14, TNS1, AP000997.3, CPSF2, ZMAT1, ERGIC1, PELO-AS1, TMEM198B,
COPS7B, INO80, SLC44A1, EEF1A1P23, CEP57, BLOC1S2, CSNK1G2, CDK2AP2, FBXW9, METTL4, MAP7D1, CRELD2, TPP1, SRRM1, ENSG00000261832, ZNF438, GPN1, ENSG00000249293, NELFE, YTHDF1, AP001619.1, MRPS31, MYO15A, UBQLN2, B4GAT1,
LOC102723834, ENPP1, KIAA0040, RNF217, ENSG00000267858, EFHC1, TLCD1, PRPSAP2, ENSG00000167774, ZNF451, ANKRD31, PROX1-AS1, SNX17, CHMP7, TIPIN, COX18, BTG3-AS1, RN7SK, ATP6V1E1, MACO1, IER2, EIF5A2, SLC30A9, CHCHD7, ODF2L,
OTUD3, SH2B3, UBE2W, FOXD1, GORASP1, GTPBP3, EIF3F, SHKBP1, DRAM2, COPE, COIL, PLEKHH3, RIT1, FBXL12, ENSG00000225880, AC079336.1, MRPS9-AS1, DCTN3, ZNF704, SHTN1, BYSL, PPARGC1A, MIR6745, H2BC15, LINC01010,
CACNA1A, DHRS1, REL-DT, TLK2, ARFIP2, PSMB5, ENSG00000255790, MIR6821, ENSG00000237601, NUTM1, HYCC2, PRPF8, KHDC4, SLC30A5, ERG28, HEXA, TSPYL4, SLC35A3, AL162726.1, PSMD12, PSMC1, NLRX1, SEMA5B, EXOC8, SREBF1,
DESI1, NDC1, NBR2, AC005597.1, PIDD1, PPP2R5A, ENSG00000269921, AL392046.1, NAP1L2, FER1L6-AS1, AC239799.1, IDH3G, DAPP1, GKAP1, PSMC2, SSTR5-AS1, MED11, RACGAP1, FAT3, AC091271.1, ENSG00000260233, CCDC47, PTK6, LINC01664, NEO1,
SNRPG, LETM2, EXOC1, KBTBD6-DT, ACVR1, AC025437.3, FOXJ3, RERE, VPS51, RN7SKP11, NCOA2, LIPT1, NIPSNAP2, IRF2BP2, HERPUD2, HOXB9, ADGRB2, LANCL2, LNC-LBCS, ENSG00000260000, LSM11, SMAD1, ENSG00000283189, SNX33, ENSG00000252139,
ATXN2, SAPCD2, HMBOX1, UBOX5, PEPD, DUS1L, INTS4, CHCT1, ENSG00000241690, COX10-DT, CENPN, CAPNS1, ALKBH3, DPM3, LOC101929609, RHOC, ANXA11, PRRT3, BTBD9, EMSY-DT, SPHK2, KAT14, C22orf46P, FBRSL1, POLE4,
CNIH4, ATXN7L1, RPS5P5, DYNC1I2, ST7L, NUP133, MAP2K3, GTPBP6, CREB3L2, MSANTD2, MATCAP1, ITPRIP, EI24, MIR106B, KLHL32, PLCXD1, ARHGAP31-AS1, C15orf61, SOS1, MBTD1, PNO1, ZNF277, RGPD8, REEP6, SCML1,
PSD3, RPS3A, PPP2R3B, MAP3K11, RHOJ, RAB5A, SMARCA2, KIF18B, EHD1, LRRC61, DGCR8, YTHDC1, MRPL3, ANKEF1, ENSG00000228274, PITX2, HDAC5, ENSG00000216621, ENSG00000280187, RAB11FIP3, MLLT1, UBE2H, SKA1, SLC25A45, COQ10A,
LINC02608, UBAC1, SDF2, MXI1, PDK1, COQ5, TFCP2, LINC02172, EXO1, ATP6V0C, ENSG00000272888, EFCAB6, ISL2, HCFC2, ARHGAP11A, ZEB2, CEACAM22P, LMBRD2, AL592430.2, ADGRV1, AC245014.3, TMEM222, SND1, IWS1, NFATC4,
LYSMD1, NBR1, CHM, ENSG00000267676, GTF2H1, SETD5, AL033528.2, ENSG00000271874, IFNGR1, SAFB2, AKAP5, HOXA11, C2orf92, CALM3, KIF23, HIPK1-AS1, MEX3B, GFI1, CEBPA, RNVU1-14, EIF4A2, CDV3, IL10RA, CAST, SLC6A15,
RPA3, MED16, SSX2IP, PMPCB, PRSS27, MIR4799, MKRN2, NRBF2, PAFAH1B2, ENSG00000246877, TNFRSF10C, AC005392.3, ODAD3, CWF19L1, DRC4, SWSAP1, AC116025.2, SLC25A23, BLOC1S6, SPATA24, DHX8, ZNF501, BCL2L13, MIR6782, EOLA1-DT,
TMEM121, YWHAZ, LOC101927687, PSMD6, FAIM, MTRF1L, FZR1, SSTR5, RNU6-9, TMBIM1, NEK11, AC020900.1, GP6, TMEM170A, ENSG00000223546, FASTKD5, AC026471.4, UQCC4, MRPL4, TSG101, MAK16, STAG1, SLC30A6-DT, PRKCZ, MLH1,
EFCAB14-AS1, WDR11-DT, METAP1D, UBQLN1-AS1, GMEB2, RBFOX2, ARHGEF16, OSBPL7, TTC14-DT, POLB, STAU2-AS1, CARHSP1-DT, COPS4, RTL8C, NSA2, ENSG00000223508, AL161937.1, DSE, ENSG00000228201, ENSG00000272772, TRAP1, C14orf93, ERLIN2, CBX7, GPKOW,
LLPH, ENSG00000276784, PRKACA, ITGA7, MASP1, ENSG00000204685, HSPBP1, AC110285.5, FBXO4, ISG20, ENSG00000223799, MARK3, PPP1R3E, PPP1R2, UBE2Q2P12, KCNK1, SH3GL2, YJU2B, SDAD1, WNT5A, ENSG00000233858, ZNF106, EXOC2, ZNF48, ENSG00000154874,
CPEB3, INO80B-WBP1, FLNA, PPFIA1, CREB3, ENSG00000254692, INO80C, PPP1R12C, LOC107984948, ENSG00000225981, NAV2, ENSG00000166272, KIF2C, MIR6781, PXMP2, TXNRD1, ECH1, SLK, KPNB1-DT, TLNRD1, CTNS, ARHGAP21, AF129075.2, NDUFB5, KDM4B,
ENSG00000223745, DOP1A, RNVU1-7, ADGRF3, PACRGL, TMEM258, G2E3, CSNK1G3, ASH2L, HIPK1, ILRUN-AS1, YPEL5, LMNA, ZFHX2, CABLES2, SCAT2, ARHGAP26, ADCK2, TMEM179B, COCH, FAM76B, CABP1-DT, ANAPC13, ENSG00000259132, ENSG00000280734,
PSEN1, PPP2R5B, PDE7B, OGDH, PITPNM2, ZNF506, TRIP4, TMEM128, USP12, GIN1, GIHCG, ALDOA, LDLRAD4, ILRUN, ENSG00000259404, ENSG00000262304, BOD1L1, ZNF485, CCL4, ZNF740, ENSG00000233405, BARHL2, SMARCA1, VWA8, DCTN1,
MIR4458HG, TADA1, RPL26L1-AS1, HSD17B12, MRPL33, STAT6, RCBTB2, ENSG00000260519, RPL12P49, TAT-AS1, ATL1, RNU6-107P, ENSG00000181222, DENND2B, MEMO1, SESN1, XRN2, SELENOI, NEK7, THADA, RNASEH1-DT, LINC01592, AMOTL1, POLR2D, KCTD4,
FBXO36, RASSF2, YIPF5, CCDC25, ENSG00000269038, ENSG00000259348, DNAI1, PSMC5, RAD23A, NECAP1, ITPA, ETV3, HIBCH, ENSG00000258311, SSR2, LONP1, KLF11, ZMPSTE24, DMGDH, WDR25, PPP3CA, GLRX3, ZNF529-AS1, PKIB, PALMD,
RNA5SP21, AC008686.1, GUSB, JUND, PSKH1, PRPS1, SIRT4, LARP4B, ENSG00000219993, SMCR8, EOLA2-DT, USP53, NEDD8, MIDEAS, RELB, NR2C1, SETD3, LCDR, TSC22D4, ANAPC2, MEGF8, CSTF2T, SYCP2L, SRP72, ACIN1,
GORASP2, AC026401.1, RFFL, ENSG00000228288, ENSG00000273472, CAAP1, PREX2, PHF8, AC092720.1, MDP1, TMEM167A, CCDC197, AIG1, ABCE1, WSB2, SEC24C, VTRNA1-1, TMEM37, TCP11L2, BHLHE40, ACTR1B, BCL2L1, GCLC, VPS25, SIK3,
FAHD2A, IMMP1L, JADE2, CAMK2N1, NAGPA, RECQL5, AC005614.1, RFESD, PRDX1, GNL3, TUT7, LIG4, ENSG00000267986, KIF9, ZSWIM6, MPPE1, LINC02831, STAG3L4, ENSG00000247199, ZNF165, SPATA6, RNU4-29P, ZNF548, SEH1L, PRKG1,
SEZ6L2, GPATCH4, TEAD1, KGD4, PITHD1, MOAP1, WASHC4, AC008937.1, GCDH, UNC79, GPR158, RNU7-27P, SLC39A13, GARRE1, LINC02709, AC005540.1, KATNA1, BRF2, SLC30A3, NLK, HNRNPUL2, AC104695.4, OBSCN-AS1, ZNF546, ENSG00000269519,
OTULIN, ENSG00000224063, ENSG00000249069, PSMD9, LINC00869, RRAS, REXO4, AC016738.1, TNPO2, ENSG00000253582, EPM2AIP1, ENSG00000197912, SWI5, SSNA1, KLK15, SAP30, ZNF121, CUL7, PSMB7, KATNIP, LINC01775, TTC21A, PPM1A, SLC38A2, COX10,
CRBN, STRAP, PKIG, CKB, ATAD5, ENSG00000251151, ARPP19, CEP83, MRPL21, PPIL2, NDUFB6, FOXJ1, KRT8, ZNF225-AS1, NCBP1, NANS, BEX1, LYSMD2, LDAH, C2orf69, CELF3, ENSG00000279040, ENSG00000260729, Z98941.1, CHKA,
TIMM29, FYRD1, PCK1, PCAT19, TSKU, XRCC4, HOXB-AS3, ZNF875, NKRF, DEPDC4, DNAAF3-AS1, BET1, B4GALT6, SPATS2L, MCM10, GOLGA3, IL17RB, ZC3H4, NXF1, LYRM1, GDPGP1, LINC00602, UST, TXNRD2, MINDY1,
ENSG00000240063, AC133552.5, SZT2, ADIPOR1, DPP9, CBR3-AS1, LINC00355, LMF2, LOC101927702, AKAP8, IGSF3, PPARD, LOC124903852, ZSCAN30, DUSP6, DNAAF11, FERRY3, ENSG00000257390, HNRNPUL2-BSCL2, NUP214, ENSG00000283224, ASPH, ZNF540, FBXW2, ARV1,
LOC101929269, TSTD2, VMA12, REV3L, MIR6853, AC078846.1, ENSG00000257097, COPS8-DT, GEMIN8, HSPA9, PTPRF, ACAD10, TMEM161B-DT, FOCAD, TXN2, AC109322.1, NDUFA13, GOSR1, NDEL1, HAUS5-DT, NDUFAF7, ING4, PKNOX1, CLP1, DYNLT2,
ASPHD1, SNORA21, SPTAN1, BAX, LRFN4, DENND5A, VTRNA1-3, API5, KIAA1586, ENSG00000219491, NDST1, RGS20, NRXN2, PFDN6, ENSG00000270916, VPS37B, RPL26L1, HMGB3P22, ATXN10, ENSG00000258711, SIRT6, LINC02029, NPAS4, ODR4, KAZALD1,
ARNT, CEBPG, SEC22C, TYK2, YKT6, ENSG00000171714, KRT18, ZNF627, NPHP3, FGFR2, RNMT, ZNF562, AC244453.2, ZBTB38, TOMM22, H4C8, SAR1B, POP4, LGR4, CFAP74, SOWAHC, FOXD3, MYL5, C4orf33, PABPN1,
AK7, ENSG00000260669, WBP4, RARA, PSMG3, KRR1, USE1, ZCCHC24, RNFT1-DT, ZSCAN16-AS1, SRPRA, ZFYVE16, MIR4734, MAPKAPK5, MLEC, MAP3K2, NSUN4, SLIT2-IT1, XKR6, FTCD, CKMT2-AS1, CTH, KCNB1, LRIG3, CTU1,
ZBTB18, AL513314.1, PRP4K, ZNF646, FLAD1, BLZF1, SEMA3B, EEA1, HINT3, ENSG00000237298, AC012065.1, CTU2, SMARCA4, COX4I1, FAM187B, CLEC16A, CP, FBRS, EIF1AX-AS1, ENSG00000239332, RN7SL525P, PRKCH, DNAJC4, CDC6, FNTA,
TRIM28, PHIP, SNX2, ENSG00000278144, PWWP3A, U2SURP, AC079305.3, RTEL1, FAM131A, ZNF271P, ZDHHC4, ENSG00000224032, CFAP20, CRNKL1, KRABD4, LRRC28, AC069213.1, TMC7, SH2D2A, HOXD11, PLEKHG4, H2AC6, PNRC1, ZNF503-AS1, GAR1-DT,
hsa-mir-423, ELP3, ATAD3B, ZNF620, CFAP73, LOC124900414, BCAP29, TIMM50, S100A1, MCM2, POLR2H, HNRNPA3, ADNP2, VPS16, AC005832.1, ENSG00000176124, WDR74, CASP9, SUGT1P3, AC073283.2, SCAMP3, PSMD11, PCNX3, CDK5, EXOSC2,
WDR3, ECD, ENSG00000280194, MTTP, MDN1, MARCHF5, ZNF461, MRPL20, CXCL8, AC004771.3, TFG, PCSK6-AS1, WDR26, WNT9B, LRP11, ESCO1, RNU6-859P, RPL38, CACNG2, PABPC4, ENSG00000213228, VANGL2, MCC, RNU6-1228P, ENSG00000196295,
IDI1, ENSG00000259943, UNC13B, ZNF502, GYS1, NBEAL1, TPMT, PUS3, GMNC, KMT5C, FMO4, TMEM248, TMEM259, ENSG00000279901, ZKSCAN1, EXOC4, AC139493.2, STAT3, ZBTB22, ING3, VWA7, SART1, RNVU1-28, NDUFA2, SERINC5,
RTTN, SLC37A2, ANKRD24, TMC5-AS1, ENSG00000224312, TLCD3B, PIGO-AS1, C8orf34, RTF2, SNX1, XPO6, CCNT1, SLC25A26, WASHC2FP, ERCC1, BAZ2B, ZNF778, ACAP3, AIFM1, FAM117A, BNC2, NEDD4L, ZNF641, NPTN, BSN,
MIR5700, TIPE1, HERC5, MARCHF4, ACTMAP, SNRPC, CHGB, ENSG00000276302, EMC1, ADAP2, HOXA5, ZBTB42, AP3S2, CDCA7L, CHEK1, NUDT1, LINC00706, SRSF5, ZNF410, PPP1R9B, EXPH5, DDX54, CCP110, RCAN2, HDAC4-AS1,
GNE, LDB1, KIAA0513, C2CD3, SERP1, DNAJC18, CBFA2T2, SOD2, KHNYN, SRRM2, HMGB1, MAP3K7, NDUFS8, ZEB2-AS1, LINC00652, RNF126, ENSG00000215790, TMLHE, DNMT1, ENSG00000272645, FANCA, MEF2C, NARS1, GRB2, VPS18,
P3H3, DXO, CNPPD1, PPIL4, CHRAC1, TRMT13, MRPL44, MST1, ZFP36, SNORD43, ENAH, PTK7, HERPUD2-AS1, ZCCHC4, ESYT1, NR4A2, RCOR1, LINC02366, XRCC6, MYOCD, SAFB, DDX17, PSTK, DUS2, ENSG00000268133,
GMDS, ENSG00000224086, PHACTR4, C10orf67, NECAP2, VDAC1, HDAC10, TMEM79, AC068205.1, ARID1B, MRPS10, PIK3IP1, DNAJC27-AS1, RNVU1-15, NDUFV1, ENSG00000169084, SLCO4A1, CHKB, ENSG00000271380, ENSG00000254699, HDAC11-AS1, ZBTB21, LINC00473, ENSG00000260498, DCAF13
